microRNA set: GO0044224 juxtaparanode region of axon
Species: Homo sapiens
Database: miEAA, miRWalk GO mature

microRNAs (6):
- hsa-let-7b-5p
- hsa-miR-218-5p
- hsa-miR-223-3p
- hsa-miR-877-3p
- hsa-miR-92a-3p
- hsa-miR-99b-5p
